maintenance of seed dormancy
Arabidopsis thaliana, Gene Ontology annotations

Any process that maintains a seed in a dormant state.

Identifier: GO:0010231
Parent terms: is a seed dormancy process; is a maintenance of dormancy
Child terms with annotated genes: maintenance of seed dormancy by absisic acid (1)
Aspect: biological process
Evidence codes: IEA electronic annotation; IGI genetic interaction; IMP mutant phenotype; TAS traceable author statement

Genes annotated directly (8):
- AT1G67890 (PAS domain-containing protein tyrosine kinase family protein): acts upstream of or within, IGI with AT5G49470 PMID:25324504
- ATCHR12 (SNF2/Brahma-type chromatin-remodeling protein CHR12): involved in, IMP PMID:24839909; IEA
- CHR23 (homeotic protein regulator): involved in, IMP PMID:24839909; IEA
- GCR1 (G-protein-coupled receptor 1): acts upstream of or within, IMP PMID:11930019
- GPCR (G protein coupled receptor): acts upstream of or within, IMP PMID:17347412
- PER1 (1-cysteine peroxiredoxin 1): acts upstream of or within, TAS PMID:9580097
- SMP1: involved in, IMP PMID:20870712
- TT12 (MATE efflux family protein): acts upstream of or within, IMP PMID:11283341

Further genes annotated to more specific terms (1):
- AT5G13200 (GRAM domain family protein)
